GAD Gene-Disease Associations
Organism: Homo sapiens
Source: Harmonizome
Gene-disease associations curated from genetic association studies

## parkinson disease(c10.228.140.079.862.500)/genetics
disease cluster belonging to disease group neurological (Genetic Association Database)
Genes: HTR2A

## insulin; glucose
disease cluster belonging to disease group metabolic (Genetic Association Database)
Genes: CAPN10, PPARA, PPARG

## infertility; uterine diseases
disease cluster belonging to disease group reproduction (Genetic Association Database)
Genes: SERPINE1

## sickle cell anemia; g6pd deficiency
disease cluster belonging to disease group hematological (Genetic Association Database)
Genes: G6PD, HBB

## body mass; insulin; glucose
disease cluster belonging to disease group metabolic (Genetic Association Database)
Genes: ADRB3, UCP1

## skin lesion
disease cluster belonging to disease group other (Genetic Association Database)
Genes: ERCC2

## humoral responses to early food allergens in children
disease cluster belonging to disease group immune (Genetic Association Database)
Genes: FLG, PTPN22

## amyloidosis; myocardial infarction
disease cluster belonging to disease group metabolic (Genetic Association Database)
Genes: A2M, MAPT

## choroid diseases; choroidal neovascularization; macular degeneration; peripheral vascular diseases
disease cluster belonging to disease group vision (Genetic Association Database)
Genes: ARMS2, HTRA1

## aortic valve insufficiency; calcinosis; mitral valve insufficiency; rheumatic heart disease; tricuspid valve insufficiency
disease cluster belonging to disease group cardiovascular (Genetic Association Database)
Genes: ACE

## microcephaly
OMIM mapping confirmed by DO. [SN]. (Human Disease Ontology, DOID_10907)
Genes: ASPM, MCPH1

## chronic bronchitis
A bronchial disease that is an inflammation of the bronchial tubes. It is caused by bacteria and viruses. The disease has_symptom cough with mucus, has_symptom shortness of breath, has_symptom low fever and has_symptom chest tightness. (Human Disease Ontology, DOID_6132)
Genes: TNF

## arthritis, rheumatoid; autoimmune diseases; diabetes mellitus, insulin-dependent; diabetes mellitus, type 1; lupus erythematosus, systemic; rheumatoid arthritis; sjogren's syndrome; systemic lupus erythematosus
disease cluster belonging to disease group immune (Genetic Association Database)
Genes: IL2, IL21

## arrhythmias, cardiac; cardiovascular diseases
disease cluster belonging to disease group cardiovascular (Genetic Association Database)
Genes: KCNE1, SCN5A

## cholecystolithiasis; postoperative complications; stomach neoplasms
disease cluster belonging to disease group cancer (Genetic Association Database)
Genes: APOB, LPL

## atherosclerosis; carotid artery diseases; diabetes complications; dyslipidemias
disease cluster belonging to disease group cardiovascular (Genetic Association Database)
Genes: PTGS2

## calcium oxalate stone disease
disease cluster belonging to disease group other (Genetic Association Database)
Genes: VDR

## hearing loss/deafness; osteogenesis imperfecta
disease cluster belonging to disease group other (Genetic Association Database)
Genes: COL1A1, COL1A2

## diabetes mellitus type ii; diabetes mellitus, type 2; edema
disease cluster belonging to disease group metabolic (Genetic Association Database)
Genes: SCNN1B

## adenoma; colonic neoplasms; recurrence
disease cluster belonging to disease group cancer (Genetic Association Database)
Genes: RXRA, VDR

## brain ischemia; cardiovascular diseases; carotid artery diseases; myocardial infarction; stroke
disease cluster belonging to disease group cardiovascular (Genetic Association Database)
Genes: FGA, FGB, FGG

## arthritis, juvenile rheumatoid; arthritis, rheumatoid; rheumatic diseases
disease cluster belonging to disease group immune (Genetic Association Database)
Genes: CCR5

## migraine disorders; migraine with aura; migraine without aura; tension-type headache
disease cluster belonging to disease group neurological (Genetic Association Database)
Genes: APOE

## porphyrias; porphyrin disorder
disease cluster belonging to disease group unknown (Genetic Association Database)
Genes: CYP2D6

## premature coronary heart disease.
disease cluster belonging to disease group cardiovascular (Genetic Association Database)
Genes: APOE

## gastrointestinal neoplasms;
Genes: ALDH2

## breast neoplasms; colonic polyps; colorectal neoplasms; mammary neoplasms
disease cluster belonging to disease group cancer (Genetic Association Database)
Genes: APC

## breast cancer survival
disease cluster belonging to disease group cancer (Genetic Association Database)
Genes: MPO, TP53

## primary open-angle glaucoma
OMIM mapping confirmed by DO. [SN]. (Human Disease Ontology, DOID_1070)
Genes: IL1B, IL1RN, MYOC, NOS3, OPTN

## familial alzheimer's disease associated
disease cluster belonging to disease group neurological (Genetic Association Database)
Genes: PSEN1

